Organism: Homo sapiens
Source: HumanCyc, ConsensusPathDB

Genes (2):
PAPSS1 PAPSS2

Pathway: sulfate activation for sulfonation
